Disease: mitochondrial complex III deficiency nuclear type 3
Species: Mus musculus
Database: Alliance of Genome Resources disease annotations
Description: A mitochondrial complex III deficiency that has material basis in homozygous mutation in the UQCRB gene on chromosome 8q22.
Identifier: DOID:0080112
Synonyms: MC3DN3
Parent terms: is a mitochondrial complex III deficiency
Evidence codes: IEA electronic annotation

Associated genes (1):
- Uqcrb (ubiquinol-cytochrome c reductase binding protein): implicated via orthology, IEA based on UQCRB (Hsa)
